Transcription factor: ATF4 (activating transcription factor 4)
Species: Homo sapiens
Database: TFLink, small- and large-scale evidence

Targets (3371):
AARS1, ABCA10, ABCA13, ABCA5, ABCB8, ABCB9, ABCC10, ABCC3, ABCF2, ABCG1, ABHD11, ABHD14A, ABHD16A, ABHD3, ABI1, ABI2, ABI3BP, ABLIM2, ABRACL, ABT1, ACAA2, ACACA, ACAP1, ACBD6, ACD,
ACKR1, ACLY, ACOX3, ACSL3, ACSM3, ACSM4, ACSM6, ACTB, ACTL6A, ACTL7A, ACTMAP, ACTR1B, ACTR3, ACVR2B, ACYP2, ADAM15, ADAM22, ADAM9, ADAMTS1, ADAMTS4, ADAMTSL1, ADAR, ADARB1, ADCY3, ADCY7,
ADCY9, ADD3, ADGRB3, ADGRD1, ADGRE5, ADGRF4, ADGRG2, ADGRG3, ADIPOR1, ADIPOR2, ADNP, ADNP2, ADRA1A, ADRB2, AEBP2, AFAP1, AFF1, AFG2B, AFMID, AGBL2, AGER, AGFG2, AGK, AGPAT4, AGPS,
AHCYL1, AHCYL2, AHI1, AHSG, AIDA, AIG1, AIRIM, AJUBA, AK2, AKAP13, AKAP6, AKAP7, AKNA, AKR1C1, AKR1C2, AKR1C4, AKR7A3, AKT1S1, AKT3, AKTIP, ALAS1, ALB, ALDH1A2, ALDH2, ALDH3A2,
ALG1, ALG13, ALG3, ALG8, ALKBH1, ALKBH7, ALPK1, ALPK2, ANAPC1, ANAPC16, ANGEL2, ANGPT1, ANGPTL1, ANGPTL8, ANK2, ANKMY2, ANKRD11, ANKRD13C, ANKRD17, ANKRD22, ANKRD29, ANKRD40, ANKRD42, ANKRD53, ANKS1B,
ANKZF1, ANLN, ANO3, ANP32A, ANP32B, ANTXR2, ANXA2, ANXA3, ANXA7, ANXA9, AOPEP, AP1AR, AP1G1, AP1M2, AP1S2, AP2A2, AP2B1, AP2S1, AP3M1, AP3M2, AP5Z1, APBA3, APBB2, APC, APC2,
APELA, APEX1, APH1B, APIP, APLF, APOA2, APOBR, APOE, APOLD1, APP, APPBP2, ARB2A, ARFGEF2, ARG2, ARHGAP11B, ARHGAP12, ARHGAP15, ARHGAP21, ARHGAP24, ARHGAP25, ARHGAP9, ARHGEF10, ARHGEF10L, ARHGEF11, ARHGEF12,
ARHGEF26, ARHGEF3, ARHGEF33, ARHGEF6, ARHGEF9, ARID1A, ARID1B, ARID3A, ARID4B, ARID5B, ARIH1, ARIH2, ARL14EP, ARL14EPL, ARL2BP, ARMC3, ARMC5, ARMCX3, ARMH1, ARNT, ARPC2, ARPC5, ARPP21, ARRB2, ARRDC3,
ARSB, ARSK, ASAH1, ASAP1, ASAP3, ASB11, ASB3, ASB8, ASCC2, ASH1L, ASNS, ASXL2, ATAT1, ATF3, ATF6, ATF7IP, ATG13, ATG2B, ATG3, ATG5, ATG7, ATG9A, ATL1, ATM, ATP11C,
ATP13A1, ATP1A4, ATP2B1, ATP2B3, ATP2C1, ATP5IF1, ATP5MC1, ATP5MC2, ATP5MC3, ATP5MK, ATP6V0A1, ATP6V0A2, ATP6V1C1, ATP6V1E2, ATP6V1G2, ATP6V1G2-DDX39B, ATP7B, ATP8A2, ATP8B2, ATP8B4, ATP9B, ATPSCKMT, ATRX, ATXN1L, ATXN2,
ATXN2L, ATXN7, AVL9, AXDND1, AXL, AZGP1, AZI2, B3GALT2, BAALC, BACE2, BAG1, BAG2, BAG3, BAHD1, BAIAP2, BARHL1, BAZ1A, BAZ2B, BBIP1, BBS2, BBX, BCAP31, BCAS2, BCAS3, BCAT1,
BCAT2, BCKDHA, BCL10, BCL2L10, BCL6, BCL7C, BDH1, BDKRB2, BDP1, BEGAIN, BEND6, BEST1, BEX2, BEX4, BGLAP, BHLHE41, BICRAL, BIN1, BIN3, BIRC6, BLCAP, BLOC1S3, BLTP1, BLVRA, BLZF1,
BMERB1, BNIP2, BOD1, BOLL, BORCS7, BORCS7-ASMT, BORCS8, BPHL, BPIFA2, BPNT1, BPTF, BRAF, BRCA1, BRCA2, BRD10, BRD2, BRD4, BRD7, BRME1, BROX, BRSK1, BRWD3, BST1, BST2, BTAF1,
BTBD19, BTF3L4, BTG1, BTK, BTN2A2, BUB1B, BUD23, BUD31, BZW2, C11orf52, C11orf65, C11orf71, C12orf57, C12orf60, C18orf32, C19orf47, C19orf48P, C19orf73, C1GALT1C1, C1orf74, C1QTNF3-AMACR, C1RL, C22orf31, C22orf39, C2CD2L,
C2CD3, C2CD5, C2orf76, C2orf92, C3, C3orf62, C3orf86P, C4orf33, C4orf36, C4orf46, C5, C5AR1, C6, C6orf62, C8orf34, CA1, CA9, CAAP1, CAB39, CACNA1B, CACNB4, CADM1, CALCA, CALCB, CALCOCO2,
CALCRL, CALD1, CALM1, CALM2, CALM3, CALR, CAMK2B, CAMK2D, CAMK2G, CAMKMT, CAMSAP3, CAMTA2, CAND1, CANX, CAP1, CAP2, CAPG, CAPN11, CAPS2, CAPZA1, CARS1, CASD1, CASK, CASP10, CASP4,
CASP7, CASP9, CASS4, CASTOR3P, CATSPERB, CATSPERD, CATSPERG, CBFA2T2, CBX4, CC2D2B, CCDC142, CCDC163, CCDC171, CCDC178, CCDC18, CCDC24, CCDC28A, CCDC28A-AS1, CCDC40, CCDC47, CCDC50, CCDC66, CCDC77, CCDC88A, CCDC9,
CCDC90B, CCDC93, CCDC97, CCHCR1, CCL18, CCL2, CCL7, CCN6, CCNB1IP1, CCND2, CCND3, CCNG1, CCNH, CCNI, CCNL2, CCNT1, CCNY, CCPG1, CCSER2, CCT2, CCT4, CCT5, CCT6B, CD101, CD163,
CD164, CD2, CD226, CD2BP2, CD33, CD36, CD40LG, CD53, CD55, CD69, CD96, CDADC1, CDC14B, CDC25C, CDC27, CDC42BPA, CDC5L, CDC6, CDCA7L, CDCA8, CDH11, CDH18, CDH19, CDHR2, CDIP1,
CDK13, CDK19, CDK2AP2, CDK4, CDK5RAP2, CDK8, CDKAL1, CDKL3, CDKL4, CDKL5, CDKN1B, CDKN1C, CDKN2B, CDNF, CDT1, CEACAM18, CEBPB, CEBPG, CECR2, CELF1, CEMP1, CENPK, CENPW, CEP112, CEP120,
CEP128, CEP164, CEP192, CEP250, CEP295NL, CEP55, CEP63, CEP70, CEP85L, CES5A, CFAP107, CFAP119, CFAP206, CFAP418, CFAP61, CFAP68, CFL2, CGA, CGN, CGNL1, CHAC1, CHAC2, CHAF1A, CHAMP1, CHCHD3,
CHCHD5, CHD1, CHD9, CHI3L2, CHIC1, CHLSN, CHMP2A, CHMP3, CHMP4C, CHN1, CHN2, CHPT1, CHST10, CHST15, CHTOP, CIAO1, CIAO3, CIAPIN1, CIB3, CIC, CIMIP5, CIRBP, CISD1, CLASP1, CLASP2,
CLCN3, CLCN4, CLCN5, CLDN10, CLDN7, CLEC2D, CLEC3A, CLEC4C, CLEC4G, CLEC6A, CLGN, CLIP1, CLIP2, CLK4, CLN3, CLN6, CLN8, CLNS1A, CLOCK, CLPB, CLPTM1, CLPX, CLSTN3, CLTB, CLTC,
CLUL1, CMC1, CMKLR2, CMSS1, CMTR1, CNBD1, CNDP1, CNDP2, CNGA3, CNN2, CNN3, CNOT1, CNOT10, CNOT12, CNOT2, CNPPD1, CNTN5, CNTNAP5, CNTRL, COA4, COA6, COASY, COCH, COG1, COG5,
COL19A1, COL1A1, COL21A1, COL4A2, COL6A3, COL9A1, COLGALT2, COMMD2, COMMD5, COMMD6, COPE, COPS4, COPS5, COPS7B, COPS8, COPZ1, COQ4, COQ5, COQ7, COQ8B, CORO1A, CORO7, COTL1, COX16, COX18,
COX19, COX6A1, COX7A2, COX8A, CPAP, CPB1, CPE, CPEB1, CPED1, CPLANE1, CPM, CPNE4, CPNE9, CPSF2, CPSF6, CPT1A, CPT1C, CRACR2A, CRAMP1, CRAT, CRCP, CREB1, CREB3L3, CREB5, CREBZF,
CREM, CRHBP, CRIPTO, CRKL, CRLS1, CRY1, CRYBG2, CRYGS, CRYZL1, CS, CSF1, CSF3R, CSK, CSMD1, CSNK1G1, CSNK1G3, CSPP1, CSRNP2, CSTA, CSTF2, CSTF3, CTDSP2, CTHRC1, CTIF, CTLA4,
CTNNA1, CTNNA3, CTNNAL1, CTPS2, CTSB, CTSD, CTTN, CUEDC1, CUL2, CUL3, CUL4B, CUL9, CUX1, CWC27, CWH43, CXCL12, CXCL16, CXCL2, CXCL8, CXCR5, CYBRD1, CYCS, CYFIP1, CYLD, CYP2C8,
CYP39A1, CYP4F12, CYRIB, CYTH1, CZIB, DAAM1, DACT1, DACT2, DAGLB, DALRD3, DAO, DAPK2, DAPK3, DARS1, DAXX, DAZAP1, DBI, DBN1, DCAF10, DCAF17, DCAKD, DCBLD2, DCDC2, DCPS, DCSTAMP,
DCT, DCUN1D2, DCUN1D3, DCUN1D4, DCUN1D5, DDA1, DDB2, DDHD1, DDHD2, DDIAS, DDIT3, DDIT4, DDR2, DDX18, DDX19B, DDX21, DDX41, DDX42, DDX47, DDX52, DDX60, DEFB124, DENND10, DENND1A, DENND1B,
DENND2A, DENND2B, DENND2D, DENND3, DENND4A, DEPDC4, DEPDC5, DERL1, DFFB, DGAT2, DGCR6L, DGKA, DGKD, DGKE, DGKG, DGKZ, DHRS9, DHX29, DHX33, DHX40, DHX9, DIAPH1, DIAPH3, DICER1, DIPK2A,
DIS3, DIS3L2, DISC1, DIXDC1, DKK3, DLEU1, DLG4, DLGAP1, DLGAP4, DLX1, DMD, DMKN, DMTF1, DMWD, DMXL2, DNAAF1, DNAH14, DNAI4, DNAJA3, DNAJB1, DNAJB11, DNAJB12, DNAJB2, DNAJB4, DNAJB6,
DNAJB9, DNAJC10, DNAJC11, DNAJC12, DNAJC17, DNAJC19, DNAJC27, DNAJC28, DNAJC3, DNAJC30, DNAJC6, DNAJC8, DNASE1L3, DNASE2, DNHD1, DOC2B, DOCK11, DOCK6, DOCK7, DOCK8, DOCK8-AS1, DOP1A, DPAGT1, DPH3, DPH5,
DPH7, DPM1, DPM2, DPP10, DPY19L1, DPYD, DPYS, DPYSL5, DRC1, DRC8, DRC9, DSE, DSG3, DST, DTD2, DTNBP1, DTX2, DTX4, DUS4L, DUSP16, DUSP21, DUSP23, DUSP6, DXO, DYM,
DYNC1H1, DYNC1I1, DYNC2H1, DYNC2LI1, DYNLT3, DYNLT4, DYRK1A, DYRK1B, E2F2, EAF2, EAPP, EBF1, ECE2, ECHDC1, ECI1, ECM2, ECSIT, EDEM1, EEF1AKMT1, EEF1AKMT2, EEF1AKMT3, EEF1AKMT4, EEF1AKMT4-ECE2, EFCAB13, EFCAB14,
EFCAB7, EFCAB8, EFEMP2, EFHC1, EFHD1, EFR3A, EGFL7, EGLN3, EHBP1, EHMT1, EID1, EIF1, EIF2AK3, EIF2B1, EIF2B4, EIF2D, EIF2S2, EIF2S3, EIF3H, EIF3I, EIF4A2, EIF4B, EIF4E1B, EIF4G2, EIF4G3,
EIF4H, ELAVL1, ELF1, ELMOD1, ELMOD3, ELOC, ELP3, EMC1, EMC3, EMC8, EME1, EMG1, EML1, EML2, EML3, EMSY, ENAM, ENG, ENO1, ENO3, ENPEP, ENPP2, ENPP6, ENSA, ENTPD4,
ENY2, EOLA1, EOLA2, EPAS1, EPB41, EPB41L3, EPC1, EPC2, EPHA4, EPHB4, EPM2A, EPM2AIP1, EPPIN, EPS15, EPS8L2, EPSTI1, ERAP1, ERBB2, ERC1, ERC2, ERCC1, ERCC4, ERCC6, ERCC8, ERGIC2,
ERH, ERI1, ERI2, ERICH3, ERMARD, ERMN, ERO1B, ERP44, ERVFRD-1, ERVK3-1, ESPL1, ESRP1, ESRRG, ESYT1, ESYT2, ETF1, ETFDH, ETFRF1, ETS2, ETV7, EVC2, EVL, EXOC4, EXOC5, EXOC6B,
EXOSC7, EXOSC8, EXPH5, EXTL1, EXTL3, EYA1, EYA4, F11R, F7, FAAH2, FABP2, FADS3, FAIM2, FAM107A, FAM117A, FAM13A, FAM13B, FAM13C, FAM149A, FAM167A, FAM184A, FAM185A, FAM193B, FAM20C, FAM219B,
FAM228A, FAM229B, FAM234A, FAM24B, FAM43A, FAM47E, FAM53C, FAM76B, FANCB, FANCC, FANCI, FANCL, FANK1, FAR2, FARP2, FASTKD3, FAXDC2, FBL, FBLIM1, FBLL1, FBLN5, FBN3, FBXL13, FBXL20, FBXL3,
FBXL5, FBXO11, FBXO21, FBXO22, FBXO25, FBXO27, FBXO38, FBXO39, FBXO46, FBXO48, FBXW11, FCAMR, FCHSD2, FCRLA, FCSK, FDXACB1, FDXR, FEM1B, FER, FERMT2, FEZ1, FEZ2, FFAR2, FFAR3, FGF13,
FGF14, FGF19, FGF21, FGFR1OP2, FGG, FGL1, FHAD1, FHIP2B, FIBIN, FIG4, FIGNL1, FILIP1, FILIP1L, FIP1L1, FIS1, FKBP10, FKBP15, FKBP1B, FKBP8, FKBP9, FKSG54, FLACC1, FLAD1, FLNA, FLRT3,
FLT1, FLVCR2, FMN2, FMO2, FN1, FNBP1, FNBP4, FNDC4, FNTA, FNTB, FOCAD, FOSB, FOXD1, FOXK2, FOXL2, FOXL2NB, FOXN2, FOXP1, FOXP2, FPR2, FRAS1, FREM1, FRMD4B, FRMD5, FRMD6,
FRMPD2, FRRS1, FRRS1L, FRY, FRYL, FSBP, FSD1, FSD2, FST, FSTL4, FSTL5, FUBP1, FUT1, FUT3, FUT5, FXN, FXYD4, FXYD6, FZD9, G0S2, G2E3, G3BP1, G3BP2, GAB1, GABBR2,
GABPB2, GALK2, GALNT11, GALNT7, GAP43, GAPVD1, GARIN1B, GARIN2, GARNL3, GARS1, GATA3, GATA4, GATB, GBA1, GBE1, GCC2, GCFC2, GCHFR, GCK, GCKR, GCNT2, GCNT3, GDAP2, GDF11, GDF15,
GEMIN6, GET1, GFI1B, GFOD1, GGA1, GGA2, GGH, GGPS1, GHITM, GHR, GIGYF2, GIMAP8, GIPR, GJA9, GLB1, GLG1, GLIS3, GLRA1, GLRX3, GLT8D2, GLYAT, GMNN, GNAI2, GNAO1, GNAS,
GNB4, GNL1, GNL2, GNL3, GNPTAB, GOLGA2, GOLGA3, GON4L, GORAB, GORASP2, GOT1, GP6, GPAM, GPAT3, GPCPD1, GPD1L, GPHN, GPHRA, GPHRB, GPM6A, GPM6B, GPN1, GPNMB, GPR137, GPR158,
GPR180, GPR39, GPRC6A, GPT2, GPX5, GRAMD2B, GRAP2, GREB1, GRID2, GRIP2, GRIPAP1, GRK3, GRSF1, GSDMD, GSE1, GSK3A, GSS, GSTO2, GTF3C2, GTPBP10, GTPBP2, GTSF1, GUCD1, GULP1, GUSB,
GYPA, GYPB, GYPE, GZF1, H1-0, H2AC11, H2AZ1, H2AZ2, H2BC15, H2BC18, H3-3A, H4C1, HACD2, HACL2, HADHB, HAGHL, HAPSTR1, HARBI1, HARS1, HARS2, HASPIN, HAT1, HAUS4, HAUS6, HAVCR2,
HAX1, HBP1, HBS1L, HCFC1R1, HCLS1, HDAC4, HDAC5, HDAC6, HDAC7, HDAC9, HDGF, HDGFL3, HDLBP, HECTD1, HECTD4, HEG1, HERPUD1, HES4, HHIP, HHIPL2, HIBCH, HINFP, HINT2, HIPK1, HIRA,
HK1, HK2, HKDC1, HMBOX1, HMBS, HMG20A, HMGB1, HMGB2, HMGCR, HMGCS2, HMGN1, HMGN4, HMOX2, HMX3, HNRNPC, HNRNPF, HNRNPH1, HNRNPM, HNRNPR, HOMER1, HOOK2, HOXA13, HOXB3, HOXB9, HOXC6,
HOXD3, HPGD, HPN, HPS4, HRK, HSD11B1L, HSD17B11, HSD17B6, HSD17B7, HSH2D, HSP90B1, HSPA13, HSPA14, HSPA1A, HSPA1B, HSPA1L, HSPA5, HSPA8, HSPA9, HSPB6, HSPBAP1, HSPBP1, HSPD1, HSPG2, HTD2,
HTR1F, HTR5A, HTRA4, HYCC2, HYDIN, HYOU1, HYPK, IARS1, ICA1, ICE2, ID3, IDH1, IDH3A, IER5, IFI16, IFNAR1, IFNGR2, IFRD1, IFT122, IFT46, IGF2BP2, IGF2BP3, IGF2R, IGFBP1, IGHV1-3,
IGLV2-8, IGLV3-10, IGLV6-57, IK, IKZF4, IL10RA, IL16, IL18RAP, IL1R2, IL20RB, IL21R, IL23A, IL36A, IL40, IL5RA, IL6, IL6R, IL6ST, ILF2, ILF3, IMMT, IMP3, IMPDH2, INCENP, ING1,
ING3, ING4, INHA, INHBE, INKA2, INPP4B, INPP5B, INPP5J, INSC, INSIG2, INSL6, INSYN2A, INTS13, INTS14, INTS5, INTS6L, INTS9, INTU, IPCEF1, IPMK, IPO11, IPO7, IQCM, IQCN, IQGAP1,
IQSEC1, IRAG2, IRAK1BP1, IRAK3, IRAK4, IREB2, IRF2, IRF7, ISG15, ISG20, ISL2, IST1, ITFG2, ITGA11, ITGA5, ITGA6, ITGAV, ITGB1, ITGB2, ITGB3BP, ITGB5, ITGB7, ITIH4, ITK, ITM2C,
ITPR1, ITPR2, ITPRIP, ITSN1, IVNS1ABP, IZUMO2, JADE1, JAG1, JAGN1, JAK1, JAZF1, JDP2, JMJD1C, JMY, JOSD1, JOSD2, JRKL, KANSL1L, KANSL2, KANSL3, KAT7, KATNB1, KBTBD3, KBTBD4, KBTBD6,
KCNA7, KCNC3, KCNH7, KCNIP2, KCNIP3, KCNMA1, KCNMB2, KCNMB3, KCNT2, KCP, KCTD13, KCTD15, KCTD16, KCTD20, KCTD6, KCTD8, KDM1B, KDM3A, KDM3B, KDM4C, KDM5A, KDM5C, KDM6B, KDSR, KEAP1,
KHDRBS1, KIAA0232, KIAA0319, KIAA0319L, KIAA0408, KIAA0586, KIAA1671, KIAA2013, KIF17, KIF1A, KIF23, KIF2C, KIF5C, KIFC1, KLF13, KLF5, KLF7, KLHDC1, KLHDC10, KLHDC2, KLHDC4, KLHL12, KLHL20, KLHL24, KMT5A,
KMT5B, KMT5C, KNL1, KNSTRN, KNTC1, KPNA2, KPNB1, KRABD3, KRT17, KRT222, KRT6A, KRTAP19-3, KRTAP2-3, KRTAP2-4, KRTAP7-1, KSR1, KYAT1, L3MBTL2, LAIR1, LAMC3, LAMP3, LAMP5, LAP3, LARGE1, LARP1,
LARS1, LARS2, LASP1, LCE2D, LCK, LCLAT1, LCOR, LDB3, LDLR, LDLRAD4, LETM2, LGALS12, LGALS3BP, LGALS8, LGI1, LHFPL2, LIAS, LIFR, LIG3, LILRA1, LILRA2, LIMA1, LIMS1, LIN28A, LIN37,
LIN7C, LINS1, LIPC, LITAFD, LMAN2L, LMF1, LMF2, LMNB1, LMO3, LMO4, LMTK3, LNX2, LONRF1, LONRF3, LOX, LPGAT1, LPIN1, LPO, LRBA, LRG1, LRIF1, LRIG2, LRIG3, LRP1, LRP10,
LRP1B, LRPPRC, LRRC17, LRRC20, LRRC23, LRRC28, LRRC31, LRRC41, LRRC42, LRRC49, LRRC56, LRRC75B, LRRIQ1, LRRK1, LRRN3, LRRTM4, LRTOMT, LSAMP, LSG1, LSM12, LSM8, LSR, LTA4H, LTBP4, LTBR,
LTN1, LTO1, LUC7L2, LURAP1, LY96, LYPLAL1, LYRM1, LYSMD1, LYSMD3, LYST, LZTFL1, MACF1, MAD2L1BP, MADCAM1, MAEL, MAFG, MAGI2, MAGOH, MAGT1, MAIP1, MAK16, MAN1C1, MANF, MANSC1, MAP1B,
MAP1LC3B, MAP2, MAP2K5, MAP2K6, MAP2K7, MAP3K12, MAP3K7, MAP4, MAP4K2, MAPK10, MAPK14, MAPK4, MAPK6, MAPK8IP2, MAPK9, MARCHF1, MARCHF2, MARCHF6, MARF1, MARK4, MARS1, MARS2, MASP1, MASP2, MAST1,
MAST3, MAST4, MASTL, MAT2B, MATCAP2, MAX, MBD6, MBIP, MBLAC2, MBNL2, MBOAT2, MBTD1, MCF2L, MCF2L2, MCL1, MCM10, MCPH1, MCTS1, MDC1, MDH1, MDM2, MDM4, MDP1, MECOM, MED13L,
MED15, MED26, MED29, MED4, MED7, MED8, MEF2A, MEF2B, MEF2C, MEGF11, MEGF8, MEIKIN, MEIS2, MET, METTL16, METTL25, METTL4, METTL8, MFAP3L, MFAP4, MFF, MFHAS1, MFSD12, MFSD6, MGME1,
MIB1, MICAL2, MICAL3, MICALL1, MICOS13, MID1IP1, MIDEAS, MIEF1, MIEN1, MIER1, MIIP, MILR1, MIMS1, MIPOL1, MISP3, MITF, MKLN1, MKNK2, MLF2, MLH1, MLH3, MLLT10, MLLT3, MLST8, MMACHC,
MMP19, MMS19, MNT, MOCS3, MOGS, MOK, MON1A, MON1B, MORC2, MORF4L1, MORF4L2, MORN1, MOSPD2, MOSPD3, MPDZ, MPG, MPHOSPH9, MPP1, MPP2, MROH1, MROH2A, MROH6, MRPL11, MRPL27, MRPL35,
MRPL45, MRPL50, MRPL52, MRPL53, MRPL54, MRPL55, MRPL58, MRPS15, MRPS18B, MRPS30, MRTFA, MS4A3, MS4A6A, MSANTD2, MSL1, MSL2, MSR1, MST1R, MTCL2, MTERF4, MTF1, MTFR2, MTHFD1L, MTIF3, MTMR14,
MTMR4, MTO1, MTPAP, MTREX, MTRFR, MTRR, MTSS1, MTTP, MTUS1, MUC17, MUS81, MVB12A, MXD1, MXRA7, MYB, MYBL1, MYCBP2, MYCBPAP, MYH10, MYH4, MYL12B, MYL6, MYO18B, MYO19, MYO1D,
MYO5A, MYO9A, MYOC, MYOZ2, N4BP1, N4BP2L1, N4BP2L2, NAA15, NAALAD2, NABP2, NACA, NADK2, NAE1, NAGS, NAIF1, NALF1, NAP1L1, NAP1L4, NARS1, NARS2, NAT10, NAV2, NAV3, NBAS, NBEAL1,
NBR1, NCAPG, NCAPH2, NCBP1, NCOA7, NDC80, NDUFA1, NDUFA11, NDUFA2, NDUFA9, NDUFAB1, NDUFAF2, NDUFAF3, NDUFB3, NDUFB6, NDUFS2, NDUFS3, NDUFS4, NDUFS7, NEB, NECAP1, NECTIN1, NEDD4L, NEK10, NEK11,
NELL1, NEMF, NEO1, NETO2, NEURL4, NF1, NFATC1, NFATC2IP, NFE2L1, NFE2L2, NFIA, NFIB, NFIL3, NFKB2, NFKBIA, NFKBIL1, NFKBIZ, NFU1, NFX1, NFXL1, NGLY1, NGRN, NHEJ1, NHSL1, NIBAN1,
NICN1, NID2, NIF3L1, NIFK, NIPA2, NISCH, NIT1, NKAP, NKTR, NKX6-1, NLK, NLN, NLRC4, NLRP1, NLRP12, NLRP2, NME2, NME7, NMT1, NNMT, NOD1, NOG, NOL11, NOLC1, NONO,
NOP2, NOSIP, NPAS3, NPBWR1, NPFFR2, NPHS2, NPIPB8, NPL, NPPC, NPW, NQO2, NR1D2, NR1H2, NR2F2, NR2F6, NR4A1, NR4A2, NRBP1, NRG4, NRXN1, NRXN3, NSA2, NSD3, NSMAF, NSMCE2,
NSMCE3, NSMF, NSRP1, NSUN2, NSUN4, NSUN6, NSUN7, NT5C2, NT5C3A, NT5C3B, NTHL1, NTMT1, NTNG1, NUB1, NUBP1, NUBPL, NUCB2, NUDCD1, NUDCD3, NUDT18, NUDT21, NUMA1, NUP153, NUP155, NUP205,
NUP210, NUP214, NUP35, NUP43, NUP58, NUP85, NUP93, NUP98, NUPR1, NVL, NXF1, NXPE3, NXPH3, OAT, OAZ1, OBSL1, OCEL1, OCIAD1, ODAD4, ODC1, OFD1, OGDH, OGFOD2, OGFRL1, OGT,
OLAH, OLIG2, OMA1, OPA1, OPALIN, OPLAH, OPN5, OR10K2, OR10S1, OR2L5, OR2T33, OR4K5, OR51B6, OR51E2, OR5K1, ORC1, ORC6, ORMDL1, ORMDL2, OSBP, OSBPL10, OSBPL7, OSBPL9, OSCAR, OSER1,
OSGEP, OSGEPL1, OSGIN2, OSTN, OTOL1, OTP, OTUD4, OTUD5, OTULIN, OXNAD1, OXR1, P2RY8, P4HB, P4HTM, PAAT, PABIR3, PABPC4L, PACRG, PACSIN2, PAF1, PAFAH2, PAK1, PAK3, PAK6, PALLD,
PALMD, PAM, PAOX, PAPOLA, PAQR4, PARD6A, PARD6B, PARL, PARN, PARP12, PARP15, PARP2, PATJ, PATL2, PAWR, PAX6, PAXX, PBK, PBRM1, PCBD2, PCBP2, PCBP3, PCBP4, PCCA, PCCB,
PCDH18, PCDHA5, PCDHB15, PCF11, PCGF1, PCGF3, PCGF6, PCK1, PCK2, PCNP, PCNX1, PCSK4, PCSK6, PCYOX1L, PDAP1, PDCD11, PDCD4, PDE11A, PDE4C, PDE4D, PDE5A, PDE6D, PDGFB, PDGFRB, PDHA1,
PDHX, PDK1, PDP2, PDXDC1, PDZRN3, PEA15, PEAK1, PEF1, PEG10, PER1, PER2, PEX13, PEX16, PEX3, PFAS, PFDN1, PFDN2, PFDN6, PFKFB2, PFKM, PGAP1, PGAP2, PGAP4, PGBD2, PGBD3,
PGBD5, PGC, PGGT1B, PGK1, PGM2L1, PHB2, PHC1, PHC3, PHF20, PHF20L1, PHF8, PHIP, PHLDB1, PHLPP1, PHPT1, PHTF2, PHYHD1, PHYHIP, PHYKPL, PI4K2A, PIBF1, PICALM, PIERCE2, PIGB, PIGN,
PIGU, PIGZ, PIK3AP1, PIK3R1, PIKFYVE, PILRA, PIP4K2B, PIP5KL1, PIRT, PISD, PITHD1, PITPNA, PITPNB, PITRM1, PJA1, PKD1L2, PKD2, PKN1, PKNOX2, PLA2G2C, PLA2G6, PLAC1, PLAC8, PLAG1, PLAU,
PLCB1, PLCE1, PLCL1, PLCL2, PLCXD1, PLD2, PLD3, PLD5, PLEKHA4, PLEKHG1, PLEKHG2, PLEKHH3, PLEKHO1, PLIN3, PLK1, PLK3, PLK4, PLK5, PLOD2, PLPP1, PLRG1, PLSCR5, PLTP, PLXNA1, PLXNB3,
PLXND1, PML, PMM1, PMPCB, PNCK, PNKP, PNN, PNPLA1, PNPLA7, PNRC1, PNRC2, POC1A, POC1B, POGZ, POLB, POLD3, POLDIP3, POLE4, POLG2, POLI, POLK, POLM, POLR1D, POLR2A, POLR2M,
POM121, POMK, POR, POU6F2, PPA2, PPARGC1A, PPCS, PPFIA3, PPFIBP1, PPID, PPIG, PPIL3, PPIL4, PPM1A, PPP1CB, PPP1CC, PPP1R10, PPP1R12A, PPP1R12B, PPP1R13B, PPP1R15A, PPP1R15B, PPP1R36, PPP2CB, PPP2R1A,
PPP2R5A, PPP2R5B, PPP4R3B, PPP4R4, PPP5C, PPP6R1, PPWD1, PRB4, PRCC, PRCP, PRDM15, PRDX1, PRDX3, PRDX4, PREP, PREPL, PREX1, PRICKLE1, PRIM1, PRIMPOL, PRKAB1, PRKAG1, PRKAG2, PRKCH, PRKD2,
PRKD3, PRKG1, PRKN, PRLR, PRMT1, PRMT3, PRMT9, PRNP, PROKR1, PROP1, PROSER2, PROSER3, PRPF38A, PRPF8, PRR13, PRR14, PRR14L, PRR16, PRR19, PRR29, PRR3, PRRC2A, PRRG1, PRRG2, PRSS1,
PRSS16, PRSS2, PRSS3, PRTFDC1, PRTG, PSAT1, PSD3, PSENEN, PSIP1, PSMA1, PSMA4, PSMB3, PSMB5, PSMD4, PSMD7, PSMD8, PSMD9, PSME4, PSRC1, PTCH1, PTEN, PTGES3, PTGFRN, PTGS2, PTHLH,
PTK2B, PTOV1, PTP4A2, PTPA, PTPDC1, PTPN12, PTPN13, PTPN2, PTPN22, PTPRH, PTPRK, PTPRQ, PTTG1IP, PUF60, PUS10, PUS7L, PYCR1, PYCR2, PYCR3, QPCTL, QPRT, QTMAN, R3HDM1, RAB10, RAB11B,
RAB1A, RAB2A, RAB30, RAB37, RAB7A, RABEPK, RABGAP1L, RABGEF1, RAC1, RACK1, RAD17, RAD18, RAD21L1, RAD23A, RAD23B, RAD51C, RAD54B, RADIL, RALGAPA1, RAN, RAPH1, RARG, RASGRP2, RASSF3, RASSF4,
RBBP5, RBBP8, RBFOX2, RBL1, RBM22, RBM3, RBM33, RBM39, RBM42, RBM47, RBM5, RBP4, RBPJ, RBPMS, RCAN3, RCC1, RCC1L, RCC2, RCCD1, RCE1, RCHY1, RDH11, RECQL5, REEP4, REEP6,
RELCH, REPS1, RERE, REST, RETREG2, REV3L, REXO2, REXO4, RFFL, RFTN1, RFX1, RFX2, RFX4, RFX6, RGL1, RGS17, RGS20, RGS21, RHAG, RHBDF1, RHEB, RHOBTB3, RHOD, RHOQ, RIBC1,
RIBC2, RILPL2, RIMKLB, RIOX1, RIOX2, RIPK2, RLBP1, RMC1, RMDN3, RMND1, RMND5A, RMP64, RNASEH1, RND1, RND2, RNF113A, RNF114, RNF126, RNF13, RNF14, RNF145, RNF149, RNF183, RNF19A, RNF214,
RNF41, RNF43, RNGTT, RNH1, RNMT, RNPS1, RO60, ROGDI, ROM1, ROR1, RP9, RPA3, RPAP1, RPAP3, RPF2, RPGR, RPH3A, RPL13A, RPL21, RPL22L1, RPL23, RPL24, RPL31, RPL32, RPL34,
RPL36, RPL36A, RPL36A-HNRNPH2, RPL37, RPL39, RPL41, RPL6, RPL9, RPLP0, RPLP1, RPP14, RPRD2, RPS10, RPS10-NUDT3, RPS13, RPS20, RPS27, RPS6KB2, RPS8, RPS9, RPSA, RPTOR, RRAGA, RRAGB, RRAS2,
RRBP1, RRM2B, RRN3, RRP12, RSBN1L, RSL24D1, RSPO2, RSRC2, RSU1, RTBDN, RTF1, RTL8A, RTN4, RTP1, RTP3, RTRAF, RUBCNL, RUNX1, RUNX1T1, RUNX2, RUVBL2, RXFP4, RYK, RYR2, RYR3,
S100A14, S100P, S100PBP, S100Z, SAAL1, SACK1A, SACM1L, SAG, SAMD14, SAMD4A, SAP18, SAP30BP, SART1, SASS6, SAV1, SBF2, SBNO2, SCAF1, SCAF11, SCAF8, SCG5, SCIN, SCLT1, SCMH1, SCN3A,
SCN3B, SCN4A, SCN8A, SCNM1, SCNN1B, SCPEP1, SCRT1, SCUBE2, SCYL2, SDCBP2, SDHAF3, SDHB, SDHD, SEC11A, SEC13, SEC14L1, SEC23A, SEC24B, SEC24C, SEC24D, SEC61A1, SECISBP2L, SEH1L, SELENOH, SEMG1,
SENP1, SENP5, SENP6, SENP8, SEPHS1, SEPTIN1, SEPTIN12, SEPTIN2, SEPTIN9, SERAC1, SERINC3, SERINC4, SERPINB6, SERPINB8, SERPINC1, SERPINF1, SESN2, SESN3, SET, SETD2, SETD4, SETD5, SETD7, SETD9, SETMAR,
SEZ6, SF1, SF3B3, SF3B5, SFSWAP, SGMS1, SGMS2, SGO2, SGTA, SH2B1, SH2B3, SH2D3C, SH2D6, SH3BP2, SH3GL3, SH3GLB1, SH3GLB2, SH3KBP1, SH3TC1, SHC4, SHISA5, SHLD2, SHMT2, SHOC2, SHPRH,
SHROOM3, SIAH1, SIGMAR1, SIK3, SIN3A, SINHCAF, SIPA1L1, SIRT1, SIRT2, SIRT4, SIVA1, SIX4, SIX5, SKA1, SKAP1, SKIC3, SKIDA1, SLAIN2, SLC10A1, SLC10A5, SLC11A2, SLC12A8, SLC15A2, SLC16A1, SLC18B1,
SLC19A2, SLC1A1, SLC1A2, SLC1A3, SLC1A4, SLC1A5, SLC1A6, SLC20A2, SLC22A11, SLC22A17, SLC22A23, SLC22A4, SLC25A12, SLC25A15, SLC25A25, SLC25A36, SLC25A37, SLC25A4, SLC25A40, SLC25A44, SLC26A4, SLC2A1, SLC2A2, SLC2A9, SLC30A9,
SLC31A1, SLC33A1, SLC35A1, SLC35A5, SLC35F3, SLC35F5, SLC36A3, SLC37A3, SLC38A1, SLC38A2, SLC38A3, SLC38A5, SLC38A7, SLC38A8, SLC39A11, SLC39A9, SLC3A2, SLC44A3, SLC45A4, SLC49A4, SLC4A1AP, SLC67A1, SLC6A16, SLC6A9, SLC7A1,
SLC7A11, SLC7A6OS, SLC7A7, SLC9A1, SLC9A6, SLC9B1, SLC9C1, SLCO5A1, SLF2, SLIRP, SLK, SLTM, SMAD1, SMAD3, SMAD6, SMAP2, SMARCA2, SMARCAD1, SMARCD1, SMARCD2, SMC1A, SMC4, SMC5, SMC6, SMCHD1,
SMCO4, SMG6, SMG7, SMIM14, SMIM18, SMIM20, SMPDL3B, SMYD3, SNAPC5, SNCG, SND1, SNORC, SNPH, SNRK, SNRPA, SNRPG, SNTA1, SNX10, SNX13, SNX14, SNX16, SNX17, SNX18, SNX2, SNX21,
SNX27, SNX3, SOCS2, SOCS4, SOCS7, SOD1, SORBS1, SOS1, SOX6, SPAG1, SPAG4, SPAG6, SPAG7, SPAG9, SPAM1, SPARCL1, SPART, SPATA1, SPATA17, SPATA2, SPATA24, SPATA31G1, SPEG, SPG7, SPHK2,
SPIDR, SPIRE1, SPMIP2, SPPL2A, SPRED1, SPRED2, SPRR2D, SPRY1, SPRY2, SPRY3, SPRY4, SPRYD4, SPTA1, SPTBN2, SPX, SQOR, SRCIN1, SRD5A3, SREBF1, SREBF2, SREK1IP1, SRPK3, SRRM1, SRRM2, SRRM3,
SRSF7, SRSF8, SSBP1, SSH1, ST13, ST18, ST3GAL3, ST3GAL5, ST7, STAM, STAR, STARD10, STARD7, STAT1, STAT3, STAT6, STC2, STEEP1, STIM2, STK33, STK40, STOX2, STPG1, STRIP1, STS,
STUM, STX12, STX4, STX8, STYXL2, SUB1, SUCLA2, SUCO, SULT1E1, SULT2B1, SULT6B1, SUMF2, SUMO1, SUN1, SUN3, SUPT16H, SUPT3H, SUPT4H1, SUPT5H, SUPT7L, SUPV3L1, SUZ12, SV2B, SYBU, SYCE3,
SYCP1, SYCP2, SYF2, SYMPK, SYNCRIP, SYNE1, SYNPO2, SYNRG, SYT5, SYTL1, SYVN1, SZT2, TAAR1, TAAR2, TAC1, TAC4, TACC1, TACC2, TADA1, TAF1, TAF11, TAF12, TAF15, TAF1D, TAF3,
TAF5, TAF8, TAF9, TAFA1, TAL1, TANK, TAPT1, TARBP2, TARS1, TAS2R38, TAS2R42, TASOR, TAX1BP1, TBC1D1, TBC1D10A, TBC1D13, TBC1D14, TBC1D16, TBC1D17, TBC1D19, TBC1D25, TBC1D7, TBCA, TBCC, TBCCD1,
TBCE, TBL1X, TBXA2R, TCAIM, TCEA1, TCEANC, TCF12, TCF19, TCF23, TCF3, TCF4, TCF7L2, TCHHL1, TCN1, TCOF1, TCP10L, TCTN3, TDO2, TDP2, TDRKH, TEKT5, TENM2, TENT2, TENT5D, TEP1,
TESMIN, TEX10, TEX11, TEX12, TEX22, TEX9, TFAP2A, TFAP4, TFB1M, TFRC, TGFBI, TGIF1, TGM1, THADA, THAP2, THOC1, THOC5, THRAP3, THSD4, THUMPD3, TICAM1, TICAM2, TIGD2, TIMM10, TIMM13,
TIMM22, TIMM29, TIMM44, TIMM9, TIPARP, TIPRL, TJP1, TKT, TLCD2, TM2D2, TM2D3, TM7SF3, TM9SF4, TMBIM6, TMC5, TMCO1, TMCO6, TMED10, TMED7, TMEM106B, TMEM109, TMEM114, TMEM120B, TMEM127, TMEM144,
TMEM14B, TMEM14C, TMEM150B, TMEM154, TMEM182, TMEM184C, TMEM201, TMEM207, TMEM209, TMEM216, TMEM222, TMEM234, TMEM245, TMEM259, TMEM260, TMEM263, TMEM268, TMEM33, TMEM41B, TMEM59, TMEM59L, TMEM63C, TMEM68, TMEM8B, TMEM9,
TMF1, TMIGD2, TMOD3, TMOD4, TMPO, TMPPE, TMPRSS3, TMSB4X, TMX2, TMX3, TMX4, TNC, TNFAIP3, TNFRSF10B, TNFRSF13C, TNFRSF1A, TNFSF18, TNIK, TNIP1, TNKS, TNPO1, TNPO2, TNPO3, TNRC6A, TNS4,
TOMM20, TOMM40L, TOP1MT, TOPBP1, TOR1AIP1, TOR1AIP2, TP53, TPD52L2, TPH1, TPH2, TPT1, TRA2A, TRABD2A, TRAC, TRAF2, TRAJ10, TRAJ13, TRAPPC12, TRAPPC13, TRAPPC2, TRAPPC2B, TRAPPC6A, TRAPPC6B, TRAPPC9, TRAV12-2,
TRAV30, TRAV9-2, TRIB1, TRIB3, TRIM17, TRIM2, TRIM25, TRIM27, TRIM3, TRIM33, TRIM35, TRIM36, TRIM39, TRIM56, TRIM6, TRIM6-TRIM34, TRIML2, TRMO, TRMT1, TRMT10A, TRMT11, TRMT112, TRMT1L, TRMT44, TRMT61B,
TRPA1, TRPC4AP, TRPM7, TRPM8, TRPS1, TRPV3, TRUB1, TRUB2, TSC1, TSC2, TSC22D2, TSEN15, TSFM, TSGA10, TSLIG2, TSN, TSPAN1, TSPAN17, TSPAN19, TSPAN31, TSPAN5, TSPYL1, TSPYL2, TSPYL4, TSTD2,
TTC13, TTC17, TTC21B, TTC3, TTC39A, TTF1, TTI2, TTLL4, TTLL8, TTYH3, TUBA1A, TUBA4A, TUBB2B, TUBGCP3, TUBGCP4, TVP23A, TVP23B, TXNDC12, TXNDC5, TXNL4A, TXNRD1, TXNRD2, TYW3, U2AF1L4, U2SURP,
UACA, UBA7, UBAP1, UBAP1L, UBAP2, UBASH3A, UBB, UBC, UBE2B, UBE2D2, UBE2D3, UBE2E3, UBE2H, UBE2J1, UBE2T, UBE2V2, UBE2Z, UBE4A, UBN2, UBP1, UBQLN1, UBR4, UBXN11, UCHL1, UCHL3,
UCHL5, UFC1, UFL1, UGDH, UGT1A9, UGT2B4, UHRF2, ULBP1, UNC13D, UNK, UQCR11, UQCRB, URB1, URGCP, USP10, USP20, USP22, USP28, USP3, USP32, USP34, USP36, USP38, USP39, USP40,
USP45, USP48, USP49, USP54, USP7, USP8, USPL1, UST, UTP18, UTP23, UTP25, UTP4, UTP6, UXT, VAC14, VAMP7, VARS1, VASH2, VAT1, VAV3, VBP1, VDAC2, VEGFA, VEPH1, VEZF1,
VGLL4, VHL, VIM, VIP, VIT, VLDLR, VMAC, VN1R1, VOPP1, VPS11, VPS13C, VPS26A, VPS29, VPS36, VPS37B, VPS45, VPS4B, VPS54, VSIG10, VTA1, VWA8, VWF, WAC, WARS1, WASHC3,
WASHC4, WASHC5, WDCP, WDFY3, WDHD1, WDPCP, WDR11, WDR13, WDR20, WDR25, WDR36, WDR4, WDR41, WDR43, WDR44, WDR45, WDR46, WDR48, WDR6, WDR64, WDR74, WDR76, WDR82, WEE1, WHAMM,
WHR1, WIPF1, WRAP53, WRNIP1, WSB2, WT1, WWTR1, XPC, XPNPEP1, XPO6, XPOT, XRCC4, XRN1, XRN2, YAP1, YARS1, YBX3, YES1, YIF1B, YIPF2, YIPF4, YME1L1, YTHDF1, YWHAZ, ZAR1L,
ZBED3, ZBTB10, ZBTB11, ZBTB18, ZBTB20, ZBTB21, ZBTB35, ZBTB38, ZBTB4, ZBTB43, ZBTB44, ZBTB45, ZBTB5, ZC3H12C, ZC3H13, ZC3H14, ZC3H4, ZC3HAV1, ZCCHC2, ZCCHC24, ZCCHC8, ZCCHC9, ZDHHC11, ZDHHC16, ZDHHC17,
ZDHHC4, ZEB1, ZEB2, ZFC3H1, ZFHX2, ZFHX4, ZFP36, ZFP36L1, ZFP36L2, ZFP90, ZFR, ZFYVE1, ZHX3, ZKSCAN8, ZMAT1, ZMAT2, ZMPSTE24, ZMYM3, ZMYM5, ZMYND12, ZMYND8, ZNF114, ZNF14, ZNF143, ZNF146,
ZNF155, ZNF16, ZNF181, ZNF189, ZNF213, ZNF217, ZNF221, ZNF222, ZNF230, ZNF254, ZNF267, ZNF268, ZNF274, ZNF311, ZNF320, ZNF334, ZNF335, ZNF354B, ZNF385B, ZNF385D, ZNF391, ZNF408, ZNF414, ZNF460, ZNF462,
ZNF486, ZNF507, ZNF510, ZNF528, ZNF532, ZNF534, ZNF540, ZNF546, ZNF547, ZNF565, ZNF566, ZNF57, ZNF571, ZNF577, ZNF587, ZNF611, ZNF638, ZNF641, ZNF674, ZNF682, ZNF687, ZNF70, ZNF707, ZNF711, ZNF721,
ZNF726, ZNF736, ZNF766, ZNF77, ZNF778, ZNF780B, ZNF808, ZNF821, ZNG1C, ZNG1E, ZNHIT2, ZP1, ZRANB3, ZSCAN16, ZSCAN20, ZSCAN5A, ZSCAN5B, ZSCAN9, ZW10, ZYG11B, ZYX
